Organism: Homo sapiens
Source: Human Phenotype Ontology gene annotations

Genes with this phenotype in their diseases (2):
- ATR (ATR checkpoint kinase): familial cutaneous telangiectasia and oropharyngeal predisposition cancer syndrome (OMIM:614564, 1/12)
- XPC (XPC complex subunit, DNA damage recognition and repair factor): xeroderma pigmentosum group C (OMIM:278720, 2/2)

Phenotype: Actinic keratosis
A scaly, crusty lesion caused by damage from the ultraviolet radiation of the sun, with typical location on sun-exposed areas of the skin. Actinic keratosis lesions are often elevated, rough, and wartlike, and may be red, or occasionally tan, pink, or flesh-toned in color.
Identifier: HP:0025127
Synonyms: Solar keratosis
Parent terms: is a Neoplasm of the skin
